Organism: Danio rerio
Source: Gene Ontology annotations
Aspect: molecular function
Evidence codes: IEA electronic annotation

Genes annotated directly (2):
- dck: enables, IEA
- dguok: enables, IEA

Further genes annotated to more specific terms (1):
tk2

GO term: deoxynucleoside kinase activity
Catalysis of the reaction: ATP + 2'-deoxynucleoside = ADP + 2'-deoxynucleoside 5'-phosphate.
Identifier: GO:0019136
Parent terms: is a nucleobase-containing compound kinase activity
Child terms with annotated genes: deoxyadenosine kinase activity (3); deoxycytidine kinase activity (3); deoxyguanosine kinase activity (2); thymidine kinase activity (1)
